ZC3H14
Homo sapiens, Enrichr library Enrichr Submissions TF-Gene Coocurrence

Set type: genes that most often occur with a transcription factor in gene lists submitted by users
Resource: http://amp.pharm.mssm.edu/Enrichr

Genes (299):
ACIN1, ACLY, ACTB, ACTN1, ADD3, ADNP, AFF4, AHCTF1, AHNAK, ANKRD17, ARID1A, ATP2A2, ATP5F1A, ATRX, ATXN2, AURKB, AZIN1, BAZ1B, BCLAF1, BHLHE40, BPTF, CAND1, CANX, CAPRIN1, CBX5,
CCT2, CCT3, CELF1, CELSR1, CHD6, CLTC, CNBP, CNOT1, CNOT2, COLEC11, CPSF6, CSDE1, CSE1L, CSNK1A1, CTDSP2, CTNNB1, CUL3, DDR2, DDX1, DDX17, DDX21, DDX3X, DDX46, DDX5, DEK,
DHX15, DHX9, DLG1, DNM1L, DNPEP, DST, DYNC1H1, EEF1A1, EEF1D, EEF2, EGR1, EIF2S1, EIF2S2, EIF3A, EIF3B, EIF4A2, EIF4B, EIF4G1, EIF4G2, EIF5, EIF5B, EPRS1, ERBIN, FLNA, FLNB,
FUBP1, FXR1, G3BP1, G3BP2, GAPDH, GIGYF2, GNL3, GPI, GTF2I, GTPBP4, HDLBP, HECTD1, HNRNPA1, HNRNPA2B1, HNRNPA3, HNRNPAB, HNRNPC, HNRNPD, HNRNPDL, HNRNPF, HNRNPH1, HNRNPH3, HNRNPK, HNRNPL, HNRNPM,
HNRNPR, HNRNPU, HNRNPUL1, HOOK1, HOOK2, HP1BP3, HSP90AA1, HSP90AB1, HSPA4, HSPA8, HSPA9, HSPD1, HSPH1, HUWE1, IARS1, ILF3, IPO5, ITM2C, IVNS1ABP, JMJD1C, KHDRBS1, KHSRP, KIF1B, KPNB1, KTN1,
LARP1, LARP4, LARP4B, LDHA, LIMA1, LMNA, LMNB1, LRIG1, LRPPRC, LRRFIP1, LSM14A, LUC7L3, MACF1, MAP4, MAP4K4, MAPK1, MATR3, MBNL1, MRPS12, MRPS7, MSH6, MTDH, MTHFD1, MYCBP2, MYH10,
MYH9, NAP1L1, NASP, NCKAP1, NCOA3, NCOR1, NIPBL, NOLC1, NONO, NOP56, NOP58, NPM1, NUCKS1, NUCLEOLIN, NUFIP2, NUP153, OGA, OTUD4, PABPC1, PAICS, PAPOLA, PARP1, PBRM1, PCBP2, PCM1,
PDCD4, PDLIM5, PDPK1, PDS5A, PDS5B, PHF3, PHIP, PIGU, PITRM1, PKM, PKN1, PLEC, PNN, POLR1B, POLR1G, PPP1CB, PPP1R12A, PPP6R3, PRKAR1A, PRKCSH, PRNP, PRP4K, PRPF40A, PRRC2B, PRRC2C,
PSIP1, PTBP1, PTBP3, PTGES3, PUM1, PUM2, PXDN, RAD21, RAD23B, RALY, RANBP2, RBM14, RBM25, RBM26, RBM39, RIF1, RPS2, RPS24, RPS6, RSF1, RSL1D1, RTN4, SCAF11, SEC31A, SERBP1,
SET, SF1, SF3B1, SFPQ, SLC38A2, SLTM, SMARCA2, SMARCA5, SMARCC1, SMC3, SMC4, SON, SPAG9, SPTBN1, SRCAP, SRPK1, SRRM1, SRRM2, SRSF1, SRSF10, SRSF11, SRSF2, SRSF3, SRSF6, SRSF7,
SSB, STAG2, STMN1, SYNCRIP, TARDBP, TCERG1, TCF12, TCP1, TFRC, THOC2, THRAP3, TMPO, TNPO1, TNRC6B, TOP1, TOP2B, TPM1, TPR, TRA2B, TRAF3, TRIM33, TRIP12, TTC3, TUBB, U2SURP,
UBAP2, UBAP2L, UBR5, UGP2, USP10, USP9X, VAPA, VIM, WAC, WAPL, WDR43, WNK1, XPO1, XRN2, YBX1, YTHDC1, YTHDF2, YWHAE, YWHAZ, ZC3H11A, ZFR, ZMYND11, ZMYND8, ZNF638
